# muscular dystrophy-dystroglycanopathy (congenital with brain and eye anomalies), type A9

Organism: Homo sapiens
Source: GenCC gene-disease validity submissions

Genes (1):
- DAG1 (dystroglycan 1): strong (autosomal recessive, Labcorp Genetics (formerly Invitae)) PMID:9175728 PMID:10610181; definitive (autosomal recessive, G2P) PMID:21388311 PMID:24052401

Identifier: MONDO:0014683
